Organism: Homo sapiens
Source: Enrichr library DepMap CRISPR GeneDependency CellLines 2023
Set type: genes whose CRISPR knockout reduces the fitness of a cancer cell line
Resource: https://depmap.org/

Genes (641):
AARS2 ABHD11 ABHD17A ABRAXAS1 ACAD9 ACD ACP7 ACR ADAM11 ADAT3 ADH5 ADO ADPRS ADRM1 ADSS2 AHCYL1 AK2 AMY2A AP1S2 AP3S1 APC2 ARF1 ARF6 ARHGAP11A ARHGAP21
ARID1A ARL10 ARMC10 ARPC2 ARTN ASB6 ASCC3 ASS1 ATE1 ATP2C1 ATP5ME ATP5MG ATP7A ATRX ATXN10 ATXN2 ATXN7L3 AURKAIP1 AVPR1A BAP1 BARD1 BAZ1B BCAR1 BCL2 BCOR
BCS1L BLM BRAT1 BRCA1 BRD1 BRI3 C10orf95 C17orf58 C18ORF21 C19orf25 C1orf122 C1QTNF5 C2orf68 C9orf78 CAB39 CAD CADM4 CAMLG CASC3 CBLL1 CC2D1B CCDC12 CCDC43 CCDC6 CD177
CD276 CDC42SE1 CDCA3 CDCP2 CDIN1 CDK13 CDK6 CDS2 CENPF CENPU CEP131 CEP170 CEP350 CEP43 CEP55 CEPT1 CFAP57 CHRNG CHTF18 CHTOP CIAO2A CIRSR CIT CITED4 CKS2
CLDN19 CLINT1 CNFN CNOT2 CNPY2 COA3 COA6 COA7 COASY COG2 COG4 COG5 COG6 COG7 COQ2 COX11 COX5B COX6B1 CPAMD8 CPD CPOX CRYGD CTBP2 CTXN1 CWC25
CYC1 DAZAP1 DDX1 DDX28 DHCR24 DHX30 DIDO1 DLD DLST DMAC1 DMRTA2 DMRTB1 DNAAF5 DNAJC19 DPY19L2 DROSHA DUSP22 DYRK1A EAF1 EARS2 EBPL ECH1 ECSIT EED EEF1A1
EFNA3 EHMT2 EIF1AY EIF3K EIF3L EIF4H EIF5B ENPP7 EP300 EPHA10 EPM2AIP1 EPOP ERBB4 ERC1 ERCC6L EXOC2 EXOC4 EXOC8 EZH2 FAAP100 FAAP24 FAM168A FAM229A FARS2 FASN
FBXO42 FBXW7 FCGR1A FDFT1 FDX1 FERMT2 FOXM1 FOXN3 FRS2 FURIN FZR1 GAB2 GATA3 GCN1 GET4 GFM1 GGT1 GJA3 GJB3 GJC1 GLRX3 GLRX5 GNA11 GNAO1 GOLT1B
GOT2 GPATCH8 GRAP GRN GTPBP2 GTSE1 H1-2 H2AC25 H2AC7 H3-3B HAND2 HAP1 HAPLN2 HDAC2 HEATR3 HEMK2 HID1 HIGD2A HNF1B HNRNPA0 HNRNPA1L2 HNRNPR HOXD11 HOXD13 HS1BP3
HSD17B10 HSD17B12 HTR1E HUS1 IBA57 IDI1 IER3IP1 IFITM2 IGDCC4 IGF1R IGLON5 IMPDH2 INPP5B INS INSL5 INTS10 INTS14 INTS4 IPPK IREB2 IRF2BP2 IRS2 ISCA1 ISL1 ITGA2B
JAZF1 KAT2A KAT7 KATNB1 KBTBD2 KCNA7 KCNJ9 KDSR KIF14 KLHL11 KMT2B KMT2D KNTC1 KPNA2 KRAS KRT31 KRT8 KRTAP10-9 KRTAP17-1 KRTAP21-1 KRTAP5-1 KRTAP5-3 KRTCAP2 LAMTOR4 LARS2
LCE1F LCE2C LDB1 LIAS LIG1 LIMD2 LIN54 LIN9 LSM12 LSM14A MAP10 MAP3K21 MAPKAPK5 MATN1 MCMBP MEAF6 MECR MED10 MED19 MED7 MEN1 METTL26 METTL5 MIOS MMP23B
MPP3 MRM1 MRPL14 MRPL16 MRPL17 MRPL19 MRPL22 MRPL23 MRPL28 MRPL46 MRPL50 MRPS15 MRPS2 MRPS25 MRPS26 MRPS28 MRPS30 MRPS35 MRPS7 MSI2 MSL1 MTIF2 MTO1 MTRF1L MTRR
MXRA7 MYB MYBL2 MYCN MYG1 MYO1H MYRF NAA30 NAA35 NACA2 NADK NCDN NCKAP1 NDE1 NDUFA10 NDUFA13 NDUFA2 NDUFA5 NDUFA6 NDUFA8 NDUFA9 NDUFAF4 NDUFB1 NDUFB11 NDUFB2
NDUFB4 NDUFB5 NDUFB8 NDUFS1 NDUFS2 NDUFS3 NDUFS7 NDUFV1 NFE2L3 NFKBIE NFRKB NFYA NIPBL NOAZFP NOL3 NPEPPS NPHS1 NPM1 NRDC NSRP1 NSUN5 NUDT8 NUP35 NUP58 NUPR2
NXT1 ORC3 PARS2 PBX2 PCGF1 PCM1 PCNP PCNX2 PDCD6 PDCD6IP PDCL PDE12 PDPR PDSS1 PDZD4 PDZK1IP1 PEAR1 PEF1 PGP PHF12 PHOX2A PIGH PIGY PIK3CA PIK3R4
PIM1 PIN4 PLA2G12A PLEKHM1 PNISR PNKP POLR1G POLR2M POLR3D POM121 PPCS PPP1R35 PRDM10 PRDX2 PRKCE PRORP PRR7 PSG5 PSMF1 PSTK PTAR1 PTBP1 PTGER3 PTK2 PTMS
PTOV1 PTP4A1 PTTG1 RAB10 RAB18 RAB1A RAB24 RAB43 RAB6A RAB7A RABIF RAF1 RALBP1 RALGDS RANBP9 RARS2 RBM10 RBM33 RCC1L RDM1 RGP1 RHBDF1 RHOF RILP RING1
RMI2 RNASEH2C RNASEK RNF11 RNF168 RPE65 RPL13A RPL15 RPL21 RPL23A RPL35A RPL36A RPL6 RPL7L1 RPRD1B RPRD2 RPS10 RPS2 RPSA RPUSD4 RRAGA RRN3 RSPH9 RSRC2 RTTN
RUNDC3A SAP130 SATB1 SCAF1 SCAND1 SCG5 SCNM1 SCRIB SCRT1 SCYL1 SDHA SDHAF1 SDHB SDK2 SEPHS2 SERF2 SETD2 SGPP1 SH3BP5L SHOC2 SIGLEC11 SINHCAF SLC16A1 SLC16A5 SLC25A1
SLC25A10 SLC25A19 SLC25A26 SLC25A38 SLC25A5 SLC25A51 SLC29A2 SLC2A1 SLC39A10 SLC3A2 SLC4A5 SLC4A7 SLFNL1 SMAD4 SMARCA4 SMARCC1 SMARCD1 SMG1 SMG8 SMS SNRNP48 SNRPA SNRPD3 SOS1 SOWAHC
SPINT1 SPRR1B SRCIN1 SRRM2 SRSF4 SRSF9 SSBP1 SSBP3 ST3GAL1 STAG2 STRADB STRIP1 STT3A STUB1 STXBP1 SUMO2 SUPT7L SUZ12 SVBP SYNCRIP TACC3 TADA2B TADA3 TAF13 TAF5L
TAF6L TBC1D20 TBC1D28 TBX3 TCERG1 TDG TEDC1 TEKT2 TEKT4 TFAP2B THAP3 THAP5 THOC6 TIMMDC1 TK1 TKT TLX2 TMEM11 TMEM167A TMEM230 TMEM39B TMEM41B TMX2 TOR2A TOX4
TPSAB1 TRIM28 TRIM61 TRIM9 TRNAU1AP TROAP TSC22D2 TSEN34 TSSK3 TTC14 TTC22 TUBD1 TUBE1 TWNK TXNRD1 TYRO3 TYW1B UBAP2L UBC UBE2H UBE2O UBE2Q1 UBE2Z UBR5 UNC50
UQCC3 UQCR11 UQCRB UQCRQ USB1 USE1 USP17L10 USP18 USP32 VOPP1 VPS4A VPS52 VPS53 VPS54 WAPL WARS2 WDR20 WDR26 WDR36 WDR48 WDR70 WDR73 WDTC1 WSB2 YEATS2
YIPF3 YIPF5 YPEL3 YTHDF2 YWHAZ ZC3H13 ZFAT ZFC3H1 ZFPM1 ZFR ZNF236 ZNF536 ZNHIT1 ZRANB2 ZSCAN20 ZZZ3

Gene list: BE2-M17
